Organism: Bos taurus
Source: Gene Ontology annotations
Aspect: biological process
Evidence codes: IBA biological aspect of ancestor; IEA electronic annotation

Genes annotated directly (3):
- OTOF (otoferlin): involved in, IBA
- FER1L6 (fer-1 like family member 6): involved in, IBA
- TLCD2 (TLC domain containing 2): involved in, IBA; IEA

Genes annotated directly: involved in, IEA (9):
- ANK3 (ankyrin 3)
- BAIAP2 (BAR/IMD domain containing adaptor protein 2)
- BAIAP2L1 (BAR/IMD domain containing adaptor protein 2 like 1)
- BAIAP2L2 (BAR/IMD domain containing adaptor protein 2 like 2)
- MTSS1 (MTSS I-BAR domain containing 1)
- MTSS2 (MTSS I-BAR domain containing 2)
- NHERF1 (NHERF family PDZ scaffold protein 1)
- OSBPL2 (oxysterol binding protein like 2)
- SPTBN1 (spectrin beta, non-erythrocytic 1)

Further genes annotated to more specific terms (64):
ANO3, SMPD1, XKR4, HDAC3, CAV2, CAV3, SOD1, XKR7, MYOF, WHAMM, SERINC3, ANO4, ANO5, CAV1, PACSIN1, FNBP1L, IQGAP1, PACSIN3, ATG9A, CHMP6, FER1L5, SYT7, CHMP1B, SNX33, CHMP3,
ATG9B, PLSCR2, DMKN, VDAC2, DEGS1, MICALL1, PACSIN2, XKR6, XKR8, PLSCR4, PLSCR5, CHMP4A, SERINC2, TRPC5, CAVIN2, FLOT1, TMEM63B, EMP2, CHMP4C, DYSF, STX2, MYH9, TRIM72, NDRG1, MYRF,
ILK, CLN3, FA2H, ABCD2, VMP1, PRX, CLPTM1L, ARV1, PTPRC, COL5A1, CHMP5, PLSCR3, PLSCR1, ARL8B

GO term: plasma membrane organization
A process that is carried out at the cellular level which results in the assembly, arrangement of constituent parts, or disassembly of the plasma membrane.
Identifier: GO:0007009
Synonyms: plasma membrane organisation
Parent terms: is a membrane organization; part of endomembrane system organization
Child terms with annotated genes: plasma membrane repair (15); plasma membrane phospholipid scrambling (20); T-tubule organization (3); myelin maintenance (7); plasma membrane raft localization (1); plasma membrane raft organization (10); integrin biosynthetic process (1); regulation of plasma membrane sterol distribution (1); plasma membrane tubulation (9); cornified envelope assembly (3)
